# regulation of generation of precursor metabolites and energy

Organism: Homo sapiens
Source: Harmonizome dataset GO Biological Process Annotations
Set type: biological process
Association: gene-biological process associations from curated gene annotations
Measurement: association by literature curation

Any process that modulates the frequency, rate or extent of the chemical reactions and pathways resulting in the formation of precursor metabolites, substances from which energy is derived, and the processes involved in the liberation of energy from these substances. (Gene Ontology, GO_0043467)

Genes (75):
- ADRA1B (adrenoceptor alpha 1B)
- AKT1 (AKT serine/threonine kinase 1)
- AKT2 (AKT serine/threonine kinase 2)
- ARNT (aryl hydrocarbon receptor nuclear translocator)
- ATP7A (ATPase copper transporting alpha)
- C1QTNF2 (C1q and TNF related 2)
- CAVIN3 (caveolae associated protein 3)
- CISD1 (CDGSH iron sulfur domain 1)
- DDIT4 (DNA damage inducible transcript 4)
- DNAJC15 (DnaJ heat shock protein family (Hsp40) member C15)
- DYRK2 (dual specificity tyrosine phosphorylation regulated kinase 2)
- ECD (ecdysoneless cell cycle regulator)
- ENPP1 (ectonucleotide pyrophosphatase/phosphodiesterase 1)
- ENTPD5 (ectonucleoside triphosphate diphosphohydrolase 5)
- EPM2AIP1 (EPM2A interacting protein 1)
- FBP1 (fructose-bisphosphatase 1)
- GAPDHS (glyceraldehyde-3-phosphate dehydrogenase, spermatogenic)
- GCGR (glucagon receptor)
- GCK (glucokinase)
- GFPT1 (glutamine--fructose-6-phosphate transaminase 1)
- GPD1 (glycerol-3-phosphate dehydrogenase 1)
- GRB10 (growth factor receptor bound protein 10)
- GSK3A (glycogen synthase kinase 3 alpha)
- GSK3B (glycogen synthase kinase 3 beta)
- HDAC4 (histone deacetylase 4)
- HIF1A (hypoxia inducible factor 1 subunit alpha)
- HTR2A (5-hydroxytryptamine receptor 2A)
- IER3 (immediate early response 3)
- IGF1 (insulin like growth factor 1)
- IGF2 (insulin like growth factor 2)
- INPP5K (inositol polyphosphate-5-phosphatase K)
- INS (insulin)
- INSR (insulin receptor)
- IRS1 (insulin receptor substrate 1)
- IRS2 (insulin receptor substrate 2)
- KHK (ketohexokinase)
- MLXIPL (MLX interacting protein like)
- MTOR (mechanistic target of rapamycin kinase)
- NCOR1 (nuclear receptor corepressor 1)
- NOA1 (nitric oxide associated 1)
- NOS2 (nitric oxide synthase 2)
- OGT (O-linked N-acetylglucosamine (GlcNAc) transferase)
- P2RX7 (purinergic receptor P2X 7)
- PARK7 (Parkinsonism associated deglycase)
- PASK (PAS domain containing serine/threonine kinase)
- PGAM1 (phosphoglycerate mutase 1)
- PHKG2 (phosphorylase kinase catalytic subunit gamma 2)
- PHLDA2 (pleckstrin homology like domain family A member 2)
- PINK1 (PTEN induced kinase 1)
- PNPT1 (polyribonucleotide nucleotidyltransferase 1)
- POMC (proopiomelanocortin)
- PPARA (peroxisome proliferator activated receptor alpha)
- PPARGC1A (PPARG coactivator 1 alpha)
- PPIF (peptidylprolyl isomerase F)
- PPP1CA (protein phosphatase 1 catalytic subunit alpha)
- PPP1CB (protein phosphatase 1 catalytic subunit beta)
- PPP1R3B (protein phosphatase 1 regulatory subunit 3B)
- PPP1R3D (protein phosphatase 1 regulatory subunit 3D)
- PPP1R3F (protein phosphatase 1 regulatory subunit 3F)
- PPP1R3G (protein phosphatase 1 regulatory subunit 3G)
- PRDM16 (PR/SET domain 16)
- PRELID1 (PRELI domain containing 1)
- PRKAA1 (protein kinase AMP-activated catalytic subunit alpha 1)
- PRKAA2 (protein kinase AMP-activated catalytic subunit alpha 2)
- PRKAG1 (protein kinase AMP-activated non-catalytic subunit gamma 1)
- PRKAG2 (protein kinase AMP-activated non-catalytic subunit gamma 2)
- PTH (parathyroid hormone)
- SELENOS (selenoprotein S)
- SLC25A23 (solute carrier family 25 member 23)
- SLC25A33 (solute carrier family 25 member 33)
- SNCA (synuclein alpha)
- SORBS1 (sorbin and SH3 domain containing 1)
- STAT3 (signal transducer and activator of transcription 3)
- TRAP1 (TNF receptor associated protein 1)
- UQCC2 (ubiquinol-cytochrome c reductase complex assembly factor 2)

Link: http://amigo.geneontology.org/amigo/term/GO:0043467
